# Positive Regulation of Autophagosome Assembly (GO:2000786)

Organism: Homo sapiens
Source: Enrichr library GO Biological Process 2026
Set type: genes annotated to a Gene Ontology biological process
Resource: http://www.geneontology.org/

Genes (19):
- LRSAM1 (leucine rich repeat and sterile alpha motif containing 1)
- PIP4K2C (phosphatidylinositol-5-phosphate 4-kinase type 2 gamma)
- PIP4K2B (phosphatidylinositol-5-phosphate 4-kinase type 2 beta)
- USP33 (ubiquitin specific peptidase 33)
- MOAP1 (modulator of apoptosis 1)
- TRIM32 (tripartite motif containing 32)
- RAB3GAP2 (RAB3 GTPase activating non-catalytic protein subunit 2)
- SNX30 (sorting nexin family member 30)
- RALB (RAS like proto-oncogene B)
- SH3GLB1 (SH3 domain containing GRB2 like, endophilin B1)
- SNX18 (sorting nexin 18)
- SNX4 (sorting nexin 4)
- SNX7 (sorting nexin 7)
- RAB3GAP1 (RAB3 GTPase activating protein catalytic subunit 1)
- PIP4K2A (phosphatidylinositol-5-phosphate 4-kinase type 2 alpha)
- ELAPOR1 (endosome-lysosome associated apoptosis and autophagy regulator 1)
- WDR45 (WD repeat domain 45)
- ATG2A (autophagy related 2A)
- WIPI1 (WD repeat domain, phosphoinositide interacting 1)
